# plasma membrane bounded cell projection

Organism: Dictyostelium discoideum
Source: Gene Ontology annotations
Aspect: cellular component
Evidence codes: IDA direct assay; IEA electronic annotation

A prolongation or process extending from a cell and that is bounded by plasma membrane, e.g. a cilium, lamellipodium, or axon.

Genes annotated directly (2):
- corA (WD-40 repeat-containing protein): located in, IDA PMID:10098934
- myoI (class VII unconventional myosin): located in, IEA

Further genes annotated to more specific terms (120):
qkgA-1, dymB, pten, rasD, myoK, abpC, myoD, myoF, act17, act9, act14, arcA, DDB_G0282263, mhcA, forG, efaAI, acaA, act4, pikA, arcD, abpB, act20, talA, forH, DDB_G0291263,
forB, ate1, pikB, act5, pirA, csaA, pldB, act15, limE, limC, DAip1, napA, sbds, nap1, gefB, spnA, DDB_G0285081, DDB_G0269934, pakA, cap, rac1B, limD1, myoB, myoA, act22,
gacW, DDB_G0282055, racG, DDB_G0278629, DDB_G0269272, DDB_G0287875, act3, cofA, DDB_G0272861, wasA, arcE, cadA, forE, forF, DDB_G0293920, arpB, act13, abiA, DDB_G0274805, myoE, abpE-2, act10, hspc300, act11, DDB_G0284825,
DDB_G0283441, rab1A, act19, act7, act24, abpE-1, talB, DDB_G0281809, efaAII, act1, fimA, arcC, abpA, DDB_G0281669, DDB_G0286003, dagA, DDB_G0286681, arcB, paxB, act21, gapA, arpC, myoC, calB, act8,
pakD, carmil, act12, gefX, sgkA, myoG, act6, fia, DG1112, mlcD, vasP, act2, proC, eb1, act16, DDB_G0271806, qkgA-2, cbpB, scrA, DDB_G0276791

Identifier: GO:0120025
Parent terms: is a cell projection
Child terms with annotated genes: ruffle (8); uropod (5); lamellipodium (51); pseudopodium (69); cell projection membrane (3); macropinocytic cup (41); actin-based cell projection (37)
